Transcription factor: Rest (RE1-silencing transcription factor)
Species: Mus musculus
Database: DoRothEA
Confidence scale: A (highest, curated) to E (lowest, predicted from motifs or co-expression)

Confidence B, negative mode of regulation (11):
- Tubb3 (tubulin, beta 3 class III)
- Kcnq2 (potassium voltage-gated channel, subfamily Q, member 2)
- Cartpt (CART prepropeptide)
- Lin28a (lin-28 homolog A)
- Cacna1h (calcium channel, voltage-dependent, T type, alpha 1H subunit)
- Oprm1 (opioid receptor, mu 1)
- Grin1 (glutamate receptor, ionotropic, NMDA1 (zeta 1))
- Vgf (VGF nerve growth factor inducible)
- Chga (chromogranin A)
- Bdnf (brain derived neurotrophic factor)
- Pcsk1 (proprotein convertase subtilisin/kexin type 1)

Confidence B, positive mode of regulation (1):
- Glra1 (glycine receptor, alpha 1 subunit)
